nuclear cap binding complex
Rattus norvegicus, Gene Ontology annotations

A conserved heterodimeric protein complex that binds to the 5' terminal cap structure m7G(5')ppp(5')N of nascent eukaryotic RNA polymerase II transcripts such as pre-mRNA and U snRNA. The consists of proteins known as CBP20 and CBP80, binds to cap structures in the nucleus, and is involved in pre-mRNA splicing, 3'-end formation, and RNA nuclear export.

Identifier: GO:0005846
Synonyms: nuclear CBC
Parent terms: is a RNA cap binding complex
Aspect: cellular component
Evidence codes: IBA biological aspect of ancestor; IDA direct assay; IEA electronic annotation; ISO sequence orthology; ISS sequence or structural similarity; TAS traceable author statement

Genes annotated directly (4):
- Ncbp1 (nuclear cap binding protein subunit 1): part of, IDA PMID:9933612; IEA; ISS; IBA; 1 more
- Ncbp2 (nuclear cap binding protein subunit 2): part of, IDA PMID:9933612; IEA; IBA; ISO
- Ncbp3 (nuclear cap binding subunit 3): part of, IEA; ISO
- Snupn (snurportin 1): part of, TAS PMID:10209022
